Organism: Drosophila melanogaster
Source: Alliance of Genome Resources disease annotations
Evidence codes: IEA electronic annotation

Associated genes (2):
- Apc2 (Adenomatous polyposis coli 2): implicated via orthology, IEA based on APC (Hsa)
- Apc (APC-like): implicated via orthology, IEA based on APC (Hsa)

Disease: hereditary desmoid disease
A syndrome characterized by extraintestinal manifestation of familial adenomatous polyposis that has material basis in in some cases by extreme 3' mutation in APC on 5q22.2.
Identifier: DOID:0111349
Synonyms: desmoid tumor caused by somatic mutation; familial infiltrative fibromatosis; FIF
Parent terms: is a familial adenomatous polyposis; is a Abdominal Neoplasms; is a Aggressive Fibromatosis
